# sarcoglycan complex

Organism: Sus scrofa
Source: Gene Ontology annotations
Aspect: cellular component
Evidence codes: IBA biological aspect of ancestor; IEA electronic annotation

A protein complex formed of four sarcoglycans plus sarcospan; there are six known sarcoglycans: alpha-, beta-, gamma-, delta-, epsilon- and zeta-sarcoglycan; all are N-glycosylated single-pass transmembrane proteins. The sarcoglycan-sarcospan complex is a subcomplex of the dystrophin glycoprotein complex, and is fixed to the dystrophin axis by a lateral association with the dystroglycan complex.

Genes annotated directly (1):
- SGCG (sarcoglycan gamma): part of, IEA

Genes annotated directly: part of, IEA; IBA (5):
SGCA, SGCB, SGCD, SGCE, SGCZ

Identifier: GO:0016012
Synonyms: sarcoglycan-sarcospan complex
Parent terms: is a plasma membrane protein complex; part of dystroglycan complex
